Organism: Xenopus laevis
Source: Gene Ontology annotations
Aspect: biological process
Evidence codes: ISS sequence or structural similarity

Genes annotated directly (2):
- ndc80.S (NDC80 kinetochore complex component S homeolog): acts upstream of or within, ISS
- tpr.S (translocated promoter region, nuclear basket protein S homeolog): acts upstream of or within, ISS

GO term: positive regulation of mitotic cell cycle spindle assembly checkpoint
Any process that increases the rate, frequency, or extent of the mitotic cell cycle spindle assembly checkpoint, a cell cycle checkpoint that delays the metaphase/anaphase transition of a mitotic nuclear division until the spindle is correctly assembled and chromosomes are attached to the spindle.
Identifier: GO:0090267
Parent terms: is a positive regulation of cell cycle process; is a positive regulation of spindle checkpoint; is a regulation of mitotic cell cycle spindle assembly checkpoint
Regulates: positively regulates mitotic spindle assembly checkpoint signaling
